Flammulina velutipes: curated Gene Ontology annotations
Source: UniProt-GOA
Evidence codes: EXP inferred from experiment; IDA direct assay; ISS sequence or structural similarity

hydrolase activity, hydrolyzing O-glycosyl compounds (molecular function, GO:0004553)
- EN3GAL (Galactan endo-beta-1,3-galactanase): enables, IDA PMID:21653698

phenylalanine ammonia-lyase activity (molecular function, GO:0045548)
- PAL1 (Phenylalanine ammonia-lyase): enables, ISS

rRNA N-glycosylase activity (molecular function, GO:0030598)
- P83324 (Ribosome-inactivating protein velutin): enables, IDA PMID:11324720

carbohydrate metabolic process (biological process, GO:0005975)
- EN3GAL: involved in, IDA PMID:21653698

negative regulation of translation (biological process, GO:0017148)
- P83324: involved in, IDA PMID:11324720

extracellular region (cellular component, GO:0005576)
- Hyd-1 (Class I hydrophobin 1): located in, ISS
- Hyd-2 (Class I hydrophobin 2): located in, ISS
- Hyd-4 (Class I hydrophobin 4): located in, ISS
- Hyd-6 (Class I hydrophobin 6): located in, ISS
- psh (Pileus specific hydrophobin-like protein): located in, EXP PMID:16877016
- Hyd-8 (Class I hydrophobin 8): located in, ISS
- fvh1 (Class I hydrophobin fvh1): located in, ISS
- Hyd-9 (Class I hydrophobin 9): located in, ISS
- Hyd-10 (Class I hydrophobin 10): located in, ISS
- Hyd-3 (Class I hydrophobin 3): located in, ISS
- Hyd-7 (Class I hydrophobin 7): located in, ISS
- Hyd-5 (Class I hydrophobin 5): located in, ISS
